hsa-miR-943
Homo sapiens, Harmonizome dataset TargetScan Predicted Nonconserved microRNA Targets

microRNA 943. microRNAs (miRNAs) are short (20-24 nt) non-coding RNAs that are involved in post-transcriptional regulation of gene expression in multicellular organisms by affecting both the stability and translation of mRNAs. miRNAs are transcribed by RNA polymerase II as part of capped and polyadenylated primary transcripts (pri-miRNAs) that can be either protein-coding or non-coding. The primary transcript is cleaved by the Drosha ribonuclease III enzyme to produce an approximately 70-nt stem-loop precursor miRNA (pre-miRNA), which is further cleaved by the cytoplasmic Dicer ribonuclease to generate the mature miRNA and antisense miRNA star (miRNA*) products. The mature miRNA is incorporated into a RNA-induced silencing complex (RISC), which recognizes target mRNAs through imperfect base pairing with the miRNA and most commonly results in translational inhibition or destabilization of the target mRNA. The RefSeq represents the predicted microRNA stem-loop. [provided by RefSeq, Sep 2009] (NCBI Entrez Gene Database, 100126332)

Link: http://www.targetscan.org/cgi-bin/targetscan/vert_70/targetscan.cgi?mirg=hsa-miR-943
Set type: microRNA
Association: target gene-microRNA associations predicted using nonconserved miRNA seed sequences
Measurement: association by computational motif search

Genes (342):
ZXDA, HTR1F, BRAP, ZXDB, KRTAP4-3, ATP9B, KIF16B, NSD3, FAM9C, SC5D, KREMEN2, NOL10, ABCA13, ZMAT1, ENDOU, GTF2F2, FLG2, STXBP5L, TMEM45B, ARHGAP42, HECTD2, TCAIM, C10orf88, RDH11, NTS,
TDRD3, SLC2A2, SMO, LHX3, TRHDE, SGK3, C8orf44-SGK3, TMEM220, ZNF701, KDELR3, TRIM13, CCNC, EPB41L5, CD226, UQCR10, SHCBP1, MYCT1, ZNF493, JARID2, RAD9B, VMAC, DCLRE1C, COA7, EPHA5, FBXW7,
KIFBP, CD44, DNMT3A, SNX24, MCM8, SERPINA10, NEXN, AHR, CLDN1, ZNF280D, CBLN4, RSRC2, ACADM, TOX, ZNF277, CASP10, SLC45A2, NRP1, THSD7B, ARSJ, SRP14, SPACA9, STUM, B3GALT2, C11orf16,
PAK3, ASCL1, KIF1A, PTP4A1, FAM218A, BTBD7, CXCL8, CFAP57, MCMBP, CFAP91, RYR3, IFI44L, FSTL5, AZGP1, KLRC2, CCDC85A, ANKRD17, CHRM5, PLRG1, TASL, ZSCAN31, HBP1, HRCT1, SERPINB13, PDCD1LG2,
KLRC1, REG4, SEPTIN6, SAR1A, PARD6A, AHI1, DELE1, MRPS11, SHOC2, P2RY10, HYAL3, SCARB2, CAT, TBC1D9, ODR4, TTLL12, DNAJC13, RPA2, GHSR, HDX, CAV1, MYBPH, ZNF76, ZNF214, PTPRB,
SELE, ENTPD1, PABPC5, CDK5RAP1, SHPK, NR3C2, PKHD1, NR3C1, UTP14C, USP37, KLHDC1, SOX7, ABCB11, MMGT1, EEF1E1, PUM1, AGA, EPM2A, LRRC8C, CIP2A, RBL1, GATA5, HSP90AA1, DHX29, CDKN1B,
ZFAND5, F9, FAM228A, COL24A1, PMP2, INPP4B, GLUD1, CERT1, MRPL1, NAB1, NYAP2, SLC25A18, MECOM, PHLPP2, MAP3K2, P4HA3, GALK2, AMBRA1, CFAP44, MMP11, PCLO, SEPTIN10, ABCC4, ARHGAP18, MCM4,
SRP72, SLC25A20, RFPL3, FRK, ZNF425, SLC35E1, ERG, ASAH1, MAEL, WFDC8, GSTA2, RELCH, WNT8B, NAPG, WDR3, CPED1, CCDC30, ST8SIA5, STAT5B, SHISAL1, DIPK1B, USP28, FGB, CFAP418, MET,
ALDH1A1, USP24, ZNF124, CUX2, NFU1, OAS1, CRY1, TLR6, TTC14, SIX3, GINS1, TXNDC16, TGIF1, LILRB2, ATF6, TM4SF18, CAD, ZNF304, ANKS1B, NSFL1C, JAZF1, YIPF1, GRAMD1C, FBXO36, USP18,
APOL1, PRAMEF8, DNAAF19, PIK3C2A, PRAMEF12, NIPAL1, NFIA, RDX, MBP, PWWP3B, FNIP2, ANKRD34C, SUN1, SLC22A10, GPR179, ITPRIPL2, ST6GALNAC6, OSTM1, CLEC1A, GLUD2, TCHHL1, OR7A5, TRPM1, ASB14, RACGAP1,
DCAKD, VGLL4, ACBD5, ALDOB, CARINH, NEK4, TIA1, RAB31, CCR6, BCAS1, ENOSF1, BRWD1, PRPF40A, DAAM2, RIOK1, ASIC2, F13A1, PRTFDC1, MFAP5, SP100, PLG, PPIL6, STXBP5, MYOCD, CRCP,
TMEM209, NOSTRIN, KAT14, CLMP, HMGB3, DMXL2, SRGAP1, ARFGAP3, PID1, HLF, TTPAL, APOL2, SEC23IP, TRPM3, PTPN2, CDNF, CLN6, LNX2, CTCFL, SGCD, TRIM48, MRPS33, BLZF1, STK26, ZNF354C,
PKP3, MACIR, VPS13D, CXorf51A, C19orf53, CYP26A1, C12orf75, LRRC58, SPCS2, SPAG1, TTC23, RAD1, PI4K2B, GTF3C2, ANKIB1, AQP10, TFPI, PCDH11X, IGF2R, MYO3B, GSTA4, EVI5L, CUTC, UBR5, DDX52,
PLPPR4, MAPK13, ITM2A, SERF1A, OR2L13, QRSL1, B4GALT6, CMPK1, ZFX, TCHP, GLDN, KANSL2, MSTN, NPEPL1, MYCBP, ADCYAP1, SERF1B
